ribonuclease H2 complex
Bos taurus, Gene Ontology annotations

A protein complex that possesses ribonuclease H activity, in which the catalytic subunit is a member of the RNase H2 (or HII) class. For example, in Saccharomyces the complex contains Rnh201p, Rnh202p and Rnh203p.

Identifier: GO:0032299
Synonyms: RNase H2 complex
Parent terms: is a intracellular protein-containing complex; is a catalytic complex
Aspect: cellular component
Evidence codes: IBA biological aspect of ancestor; IEA electronic annotation; ISS sequence or structural similarity

Genes annotated directly (3):
- RNASEH2C (ribonuclease H2 subunit C): part of, IEA; ISS; IBA
- RNASEH2A (ribonuclease H2 subunit A): part of, ISS; IBA; IEA
- RNASEH2B (ribonuclease H2 subunit B): part of, IEA; ISS; IBA
